Disease: ICHTHYOTIC KERATODERMA, SPASTICITY, HYPOMYELINATION, AND DYSMORPHIC FACIAL FEATURES
Species: Homo sapiens
Database: Rat Genome Database disease ontology annotations
Description: A disease characterized by epidermal hyperproliferation and increased keratinization, resulting in ichthyosis; hypomyelination of central white matter, causing spastic paraplegia and central nystagmus; and optic atrophy, resulting in reduction of peripheral vision and visual acuity.
Identifier: DOID:9006712
Synonyms: ELOVL1-RELATED CONDITION; Ichthyotic keratoderma, spasticity, hypomyelination, and dysmorphic facies; IKSHD
Parent terms: is a ichthyosis; is a Multiple Abnormalities
Evidence codes: IAGP association of genotype and phenotype

Genes annotated directly (1):
- ELOVL1 (ELOVL fatty acid elongase 1): IAGP from OMIM; IAGP from ClinVar PMID:25741868; IAGP from ClinVar PMID:28492532
